# Abnormal Stress Erythropoiesis MP:0031276

Organism: Mus musculus
Source: Enrichr library MGI Mammalian Phenotype Level 4 2024
Set type: genes associated with a phenotype
Resource: http://www.informatics.jax.org/

Genes (9):
- Dyrk3 (dual-specificity tyrosine phosphorylation regulated kinase 3)
- Bpgm (2,3-bisphosphoglycerate mutase)
- Gata2 (GATA binding protein 2)
- Xpo7 (exportin 7)
- Kit (Kit proto-oncogene receptor tyrosine kinase)
- Abcb6 (ATP-binding cassette, sub-family B member 6)
- Cbfa2t3 (CBFA2/RUNX1 translocation partner 3)
- E2f4 (E2F transcription factor 4)
- Mfsd2b (MFSD2 lysolipid transporter B, sphingolipid)
